GO term: negative regulation of cytoplasmic translational initiation
Species: Sus scrofa
Database: Gene Ontology annotations
Description: Any process that stops, prevents or reduces the frequency, rate or extent of cytoplasmic translational initiation.
Identifier: GO:1904689
Synonyms: down regulation of cytoplasmic translational initiation; down-regulation of cytoplasmic translational initiation; downregulation of cytoplasmic translational initiation
Parent terms: is a negative regulation of translational initiation; is a regulation of cytoplasmic translational initiation
Regulates: negatively regulates cytoplasmic translational initiation
Child terms with annotated genes: negative regulation of formation of translation preinitiation complex (1)
Aspect: biological process
Evidence codes: IEA electronic annotation

Genes annotated directly (1):
- HHEX (hematopoietically expressed homeobox): involved in, IEA

Further genes annotated to more specific terms (1):
RPL13A
